Organism: Schizosaccharomyces pombe
Source: PomBase single-locus phenotype annotations

Genes whose perturbation gives this phenotype (12):
- cbf11 (DNA-binding transcription factor, CBF1/Su(H)/LAG-1 family Cbf11): cbf11(DBM) (amino_acid_mutation, Not assayed or wild type, Chromatin immunoprecipitation experiment) PMID:38482739
- clp1 (Cdc14 family protein phosphatase Clp1): clp1delta (deletion, Chromatin immunoprecipitation experiment) PMID:21098635; clp1-D257A (amino_acid_mutation, Not assayed or wild type, Chromatin immunoprecipitation experiment) PMID:21098635
- fkh2 (DNA-binding forkhead transcription factor Fkh2): fkh2delta (deletion, Chromatin immunoprecipitation experiment) PMID:21098635
- hos2 (class 1 histone deacetylase Hos2): hos2delta (deletion, Chromatin immunoprecipitation experiment) PMID:27538348
- lsd1 (histone demethylase SWIRM1): lsd1delta (deletion, Chromatin immunoprecipitation experiment) PMID:17434129
- mbx1 (DNA-binding transcription factor, MADS-box Mbx1): mbx1delta (deletion, Chromatin immunoprecipitation experiment) PMID:21098635
- mid1 (anillin-related medial ring protein Mid1): mid1delta (deletion, Chromatin immunoprecipitation experiment) PMID:21098635
- nc-pho1 (ncRNA): nc-pho1(pro2delta-6--240) (partial_nucleotide_deletion, Not assayed or wild type, Chromatin immunoprecipitation experiment) PMID:29618061
- php3 (CCAAT-binding factor complex subunit Php3): php3-L12R (amino_acid_mutation, Not assayed or wild type, Chromatin immunoprecipitation experiment) PMID:39747188
- plo1 (Polo kinase Plo1): plo1-ts35 (unknown, Not assayed or wild type, Chromatin immunoprecipitation experiment) PMID:21098635
- sep1 (DNA-binding forkhead transcription factor Sep1): sep1delta (deletion, Chromatin immunoprecipitation experiment) PMID:21098635
- set3 (putative histone H3 lysine methyltransferase Set3): set3-deltaSET (partial_amino_acid_deletion, Not assayed or wild type, Chromatin immunoprecipitation experiment) PMID:27538348; set3-deltaPHD (partial_amino_acid_deletion, Not assayed or wild type, Chromatin immunoprecipitation experiment) PMID:27538348; set3delta (deletion, Chromatin immunoprecipitation experiment) PMID:27538348

Phenotype: decreased protein localization to chromatin at promoter
A cell phenotype observed in the vegetative growth phase of the life cycle in which the localization of a protein to chromatin at one or more specific promoter elements is decreased.
Identifier: FYPO:0007505
Synonyms: decreased protein localisation to chromatin at promoter; decreased protein localization to chromatin at promoter during vegetative growth; reduced protein localization to chromatin at promoter
Parent terms: is a abnormal protein localization to chromatin during vegetative growth; is a decreased protein localization to chromatin
